GO term: barbed-end actin filament capping
Species: Dictyostelium discoideum
Database: Gene Ontology annotations
Description: The binding of a protein or protein complex to the barbed (or plus) end of an actin filament, thus preventing the addition, exchange or removal of further actin subunits.
Identifier: GO:0051016
Synonyms: barbed-end actin capping activity; barbed-end F-actin capping activity; plus-end actin filament capping activity; plus-end F-actin capping activity
Parent terms: is a actin filament capping
Aspect: biological process
Evidence codes: IBA biological aspect of ancestor; IDA direct assay; IEA electronic annotation

Genes annotated directly (4):
- acpA (subunit of heterodimeric actin capping protein cap32/34): involved in, IDA PMID:8982279; IEA; IBA
- acpB (subunit of heterodimeric actin capping protein cap32/34): involved in, IDA PMID:8982279; IEA; IBA
- sevA (hypothetical protein): involved in, IDA PMID:1591239; IBA
- vilB (hypothetical protein): involved in, IDA PMID:1333365; IBA

Genes annotated directly: involved in, IBA (7):
gnrA, gnrB, gnrC, twfA, vilA, vilC, vilD
